Maple Syrup Urine Disease
Homo sapiens, Harmonizome dataset DisGeNET Gene-Disease Associations

An organic acidemia that is caused by a deficiency of decarboxylase leading to high concentrations of valine, leucine, isoleucine, and alloisoleucine in the blood, urine, and cerebrospinal fluid and characterized by an odor of maple syrup to the urine, vomiting, hypertonicity, severe mental retardation, seizures, and eventually death unless the condition is treated with dietary measures. (Human Disease Ontology, DOID_9269)

Link: https://www.disgenet.org/browser/0/1/0/C0751285
Set type: disease
Association: gene-disease associations curated from genetic association studies
Measurement: genetic association by data aggregation from genome-wide association and other genetic association studies

Genes (24):
- CTSD (cathepsin D)
- TNS3 (tensin 3)
- BDNF (brain derived neurotrophic factor)
- F2 (coagulation factor II, thrombin)
- BCKDHB (branched chain keto acid dehydrogenase E1 subunit beta)
- IL1B (interleukin 1 beta)
- SERPINE1 (serpin family E member 1)
- BCAT2 (branched chain amino acid transaminase 2)
- MECP2 (methyl-CpG binding protein 2)
- GPR4 (G protein-coupled receptor 4)
- GLI2 (GLI family zinc finger 2)
- PPM1K (protein phosphatase, Mg2+/Mn2+ dependent 1K)
- UMOD (uromodulin)
- SPN (sialophorin)
- ARID4B (AT-rich interaction domain 4B)
- DBT (dihydrolipoamide branched chain transacylase E2)
- PAH (phenylalanine hydroxylase)
- BCKDHA (branched chain keto acid dehydrogenase E1 subunit alpha)
- NBN (nibrin)
- NME1 (NME/NM23 nucleoside diphosphate kinase 1)
- MKRN3 (makorin ring finger protein 3)
- CACNA2D2 (calcium voltage-gated channel auxiliary subunit alpha2delta 2)
- MEA1 (male-enhanced antigen 1)
- DLD (dihydrolipoamide dehydrogenase)
